Set: 16467094-Table3
Species: Homo sapiens
Database: Harmonizome dataset GeneSigDB Published Gene Signatures
Study: PMID:16467094
Link: http://genesigdb.org/genesigdb/signaturedetail.jsp?signatureId=16467094-Table3
Set type: PubMedID
Association: gene-PubMedID associations by PubMedID of publication reporting gene signature
Measurement: association by data aggregation

Genes (10):
- TOP1 (DNA topoisomerase I)
- ZNF135 (zinc finger protein 135)
- CDC34 (cell division cycle 34, ubiquitin conjugating enzyme)
- JPT1 (Jupiter microtubule associated homolog 1)
- CAMTA1 (calmodulin binding transcription activator 1)
- PGRMC1 (progesterone receptor membrane component 1)
- TRGV9 (T cell receptor gamma variable 9)
- ERO1A (endoplasmic reticulum oxidoreductase 1 alpha)
- RHOBTB3 (Rho related BTB domain containing 3)
- CST7 (cystatin F)
